Transcription factor: ZMAT1 (zinc finger matrin-type 1)
Species: Homo sapiens
Database: ChEA3 tissue library, lymphatic
Content: genes co-expressed with the factor in samples of this tissue

Co-expressed genes (300):
AHSA2P, RBM6, INTS6L, RP11-488L18.4, ERCC5, MSANTD2, ZNF266, SRSF11, ZNF700, PRPF39, ARGLU1, THOC1, ZNF83, CH507-9B2.9, GPCPD1, RBBP6, FNBP4, AMY2B, LUC7L, PPP4R3A, ALG13, ANAPC4, GSAP, GOLGA6L9, CCNT2,
MARK3, CEP95, RBM26, C2CD5, CLK4, AGER, CLK1, ZBED5, OFD1, RBM25, PPWD1, PNISR, PRPF38B, HNRNPH1, YTHDC1, AKAP17A, TARBP1, ZNF789, STX16, LRRC39, RCOR3, CENATAC, RP4-635E18.9, PRPF3, SRSF6,
TTC41P, TTLL3, CCT6A3P, TRA2A, PHF11, RP1-228P16.1, ZNF224, ZCCHC8, UPK3BL1, SUPT7L, OGA, H2BW2, NKTR, CNR1, KCNAB3, UPF3A, GOLGA8A, SF3B1, SENP6, LUC7L3, PCMTD2, OGT, MARCHF9, TIA1, CLEC2D,
IRAK4, POLI, RP4-798A17.5, ZNF548, CEPT1, IKBKB, LUC7L2, PPP1R3E, TTC13, CPT1B, RP11-75L1.2, RP11-56M3.1, ZMYM6, CCNL2, FBXO11, RSRC2, ATG14, RP3-395C13.1, SFPQ, PJVK, ZNF354A, ZNF84, ACIN1, PMS2CL, UBP1,
ANO9, GSDMB, GPRASP1, CREBZF, PABIR2, ZNF558, TTC14, PAN2, ZNF655, AC024937.6, RSRP1, CDC16, CLK2, PHF10, FAM193B, ZNF37BP, ZMIZ2, CCDC14, CARMIL2, ERMN, RP11-168A11.4, HNRNPDL, MANSC4, ZRSR2, SFSWAP,
RBM39, PAXBP1, RP11-147I3.1, NSUN5P1, NPIPB5, SH2B1, WTAP, DDX51, ZNF138, POGZ, GDPD3, ZNF10, ZC3H7A, ZNF117, ZNF763, ZNF600, FNTA, RPL31P3, UBQLNL, NPM1P25, UBE2G2, RINT1, SLC25A36, USP32P1, ZNF251,
MTRF1, RASA4, CBLN3, RXRB, EML6, TRIM52, MSL1, NUP42, HNRNPD, RP11-483E23.2, FMR1, NPHP3, MTX3, DCANP1, OR11H7, TRAPPC14, PDCL3P4, FCHSD1, SAFB2, LL22NC03-24A12.9, TCERG1, HPS4, ZC3H11A, MTERF4, TSC1,
ZNF12, GOLGA8B, DCAF8, CPSF7, N4BP2L1, PNN, CCDC39, SRSF5, VN1R85P, ARHGEF1, CWC25, GIGYF1, SAP25, ZBTB14, PRP4K, SF1, PRKRIP1, EDDM3A, IQCB1, PABPC1P7, FRA10AC1, ADAT2, RRN3P1, VAMP4, CIRBP,
TBC1D3L, MRNIP, RIC3, CGGBP1, WDR91, FUS, KHDC4, RPS20, RASA4CP, ZNF706, AC004985.12, PCF11, MTCP1, IFT80, NPIPA1, NFATC2IP, RP11-141C7.3, DDX55, ATP8A1, TMSB4XP8, ZBTB18, ORMDL1, CHKB, DMTF1, TRMT13,
BLNK, ERMARD, PMS2P3, AGL, RP11-514P8.6, CDK11A, MT-CO1, VCPKMT, MAPK8IP3, TMEM168, DNAJC2, KCND1, DRAM2, MS4A14, STAT6, USP32P2, HLA-DRB4, PMEL, TUBGCP6, PLXNA3, CTXN3, MLLT6, BNIP3P6, ZBTB40, NSUN5P2,
NLRP1, SH3YL1, TNRC6A, GABBR1, FAM76B, TMBIM7P, ATP6V1G2, OR2B6, RP11-65J3.6, SIRAL2, DENND4B, NFKB2, TSPYL2, TLR10, PPP3CB, DEF6, ZDHHC17, POLM, ZNF781, SECISBP2, MRPS25, IL18, RPL37, KDM2B, FAM111A,
RPS7, TUBBP9, POU6F1, PHF1, RP11-407P18.1, RPS20P35, TAFAZZIN, PDE7A, PPP1R3A, CDK5RAP3, TRAF5, ASXL1, MAGEA9B, RP11-231C14.4, OSGEP, EXOC1, ZNF783, PBX2, CASQ1, ERAP2, CCDC88B, BTG1, PABPN1, ARHGAP4, PTBP2
